Set: PMC3369932-pgen.1002751.s026.pdf-3-ZEB1 ZEB1
Species: Homo sapiens
Database: Enrichr library Rummagene transcription factors
Study: PMC3369932
Set type: gene sets mined from supplementary tables of open-access papers
Resource: https://rummagene.com/

Genes (30):
- ADAMTS9 (ADAM metallopeptidase with thrombospondin type 1 motif 9)
- ALKBH8 (alkB homolog 8, tRNA methyltransferase)
- ARF1 (ARF GTPase 1)
- ATF7 (activating transcription factor 7)
- BAZ1B (bromodomain adjacent to zinc finger domain 1B)
- CCNK (cyclin K)
- DST (dystonin)
- H1-3 (H1.3 linker histone, cluster member)
- IGF2BP2 (insulin like growth factor 2 mRNA binding protein 2)
- JMJD1C (jumonji domain containing 1C)
- KNL1 (kinetochore scaffold 1)
- LRRC8B (leucine rich repeat containing 8 VRAC subunit B)
- MAP3K1 (mitogen-activated protein kinase kinase kinase 1)
- MBNL2 (muscleblind like splicing regulator 2)
- MET (MET proto-oncogene, receptor tyrosine kinase)
- METTL16 (methyltransferase 16, RNA N6-adenosine)
- NF1 (neurofibromin 1)
- NPAT (nuclear protein, coactivator of histone transcription)
- PIK3CB (phosphatidylinositol-4,5-bisphosphate 3-kinase catalytic subunit beta)
- PTAR1 (protein prenyltransferase alpha subunit repeat containing 1)
- PTPN12 (protein tyrosine phosphatase non-receptor type 12)
- RDX (radixin)
- RNF6 (ring finger protein 6)
- SAMD9L (sterile alpha motif domain containing 9 like)
- SERPINE1 (serpin family E member 1)
- SLAIN2 (SLAIN family member 2)
- SRRT (serrate, RNA effector molecule)
- SUCLG2 (succinate-CoA ligase GDP-forming subunit beta)
- TOX4 (TOX high mobility group box family member 4)
- ZNF609 (zinc finger protein 609)
